Organism: Saccharomyces cerevisiae S288C
Source: Gene Ontology annotations
Aspect: molecular function
Evidence codes: IBA biological aspect of ancestor; IDA direct assay; IEA electronic annotation; RCA reviewed computational analysis

Genes annotated directly (3):
- YSR3 (sphinganine kinase YSR3): enables, IDA PMID:10856228; IBA; IEA; RCA (part of sphingolipid biosynthetic process; occurs in cytosol; has input water; has input phytosphingosine 1-phosphate(1-); has output hydrogenphosphate)
- LCB3 (sphinganine kinase LCB3): enables, IDA PMID:9353337; IBA; IEA; RCA (part of sphingolipid biosynthetic process; occurs in cytosol; has input water; has input phytosphingosine 1-phosphate(1-); has output hydrogenphosphate)
- CAX4 (dolichyldiphosphatase): enables, IBA

GO term: sphingosine-1-phosphate phosphatase activity
Catalysis of the reaction: sphingosine 1-phosphate + H2O = sphingosine + phosphate.
Identifier: GO:0042392
Synonyms: sphingosine-1-phosphate phosphohydrolase activity; SPP phosphatase activity; SPPase activity
Parent terms: is a lipid phosphatase activity
